miR-122-5p
Homo sapiens, TargetScan Human 7.2

Method: predicted from conserved seed matches in 3' UTRs; 8mer sites are usually the strongest, then 7mer-m8 and 7mer-A1

Predicted targets whose best site is 7mer-a1 (50):
AC137932.3 ADAM10 ATP6V1H BHLHE41 BOD1L2 CADM2 CCNYL1 CREB1 DDR2 DR1 ERBB4 EVC FGF1 FOXK2 FUT8 G6PC1 GALNT1 GREM2 IL18BP IL1RN KCNJ13 LARP4B LUZP1 MBNL1 MOSPD1
MRRF NAA50 NDRG3 NOCT PCDH7 PDE7A PITX2 PLEKHO1 POLR3D RBM47 RGMA RRAGC SATB1 SLC29A4 SMYD4 SOX6 SP2 STX16 SUSD6 TBC1D22B TP53 VAMP3 WDR55 XIAP ZNF703

Predicted targets whose best site is 7mer-m8 (79):
- UBE2G1 (ubiquitin conjugating enzyme E2 G1)
- PIGV (phosphatidylinositol glycan anchor biosynthesis class V)
- STK24 (serine/threonine kinase 24)
- CDC42BPB (CDC42 binding protein kinase beta)
- CPEB1 (cytoplasmic polyadenylation element binding protein 1)
- MEIS2 (Meis homeobox 2)
- FOXP1 (forkhead box P1)
- BCAT2 (branched chain amino acid transaminase 2)
- ZNF668 (zinc finger protein 668)
- ZBTB41 (zinc finger and BTB domain containing 41)
- CCDC6 (coiled-coil domain containing 6)
- KDM2A (lysine demethylase 2A)
- SORT1 (sortilin 1)
- TEAD3 (TEA domain transcription factor 3)
- RNF103-CHMP3 (RNF103-CHMP3 readthrough)
- EGLN3 (egl-9 family hypoxia inducible factor 3)
- SLC39A8 (solute carrier family 39 member 8)
- CCDC97 (coiled-coil domain containing 97)
- POGLUT3 (protein O-glucosyltransferase 3)
- BRWD1 (bromodomain and WD repeat domain containing 1)
- IGSF5 (immunoglobulin superfamily member 5)
- CBL (Cbl proto-oncogene)
- CALCOCO1 (calcium binding and coiled-coil domain 1)
- SUCLA2 (succinate-CoA ligase ADP-forming subunit beta)
- MLLT1 (MLLT1 super elongation complex subunit)
- DLG2 (discs large MAGUK scaffold protein 2)
- NSD3 (nuclear receptor binding SET domain protein 3)
- LINC02453 (long independently transcribed non-coding RNA 2453)
- IHH (Indian hedgehog signaling molecule)
- SLC9A6 (solute carrier family 9 member A6)
- OTUD7B (OTU deubiquitinase 7B)
- CHMP3 (charged multivesicular body protein 3)
- CDC25A (cell division cycle 25A)
- NT5C3A (5'-nucleotidase, cytosolic IIIA)
- SLC35A4 (solute carrier family 35 member A4)
- SERP1 (stress associated endoplasmic reticulum protein 1)
- RALY (RALY heterogeneous nuclear ribonucleoprotein)
- CS (citrate synthase)
- CTNND2 (catenin delta 2)
- SLC1A5 (solute carrier family 1 member 5)
- HHIP (hedgehog interacting protein)
- CALM3 (calmodulin 3)
- ECE2 (endothelin converting enzyme 2)
- SPRY2 (sprouty RTK signaling antagonist 2)
- ARL2 (ARF like GTPase 2)
- MMGT1 (membrane magnesium transporter 1)
- TFDP2 (transcription factor Dp-2)
- DICER1 (dicer 1, ribonuclease III)
- NIT1 (nitrilase 1)
- KLHL18 (kelch like family member 18)
- LAMC1 (laminin subunit gamma 1)
- PLAG1 (PLAG1 zinc finger)
- G3BP2 (G3BP stress granule assembly factor 2)
- ADSS2 (adenylosuccinate synthase 2)
- FOXP2 (forkhead box P2)
- MEF2D (myocyte enhancer factor 2D)
- SMARCD1 (SWI/SNF related BAF chromatin remodeling complex subunit D1)
- DEDD (death effector domain containing)
- CTDSPL2 (CTD small phosphatase like 2)
- SSR2 (signal sequence receptor subunit 2)
- ESR1 (estrogen receptor 1)
- FKBP5 (FKBP prolyl isomerase 5)
- CCAR1 (cell division cycle and apoptosis regulator 1)
- CLCN6 (Cl-/H+ antiporter 6)
- H1-0 (H1.0 linker histone)
- SLC41A1 (solute carrier family 41 member 1)
- SORCS1 (sortilin related VPS10 domain containing receptor 1)
- DAND5 (DAN domain BMP antagonist family member 5)
- PAK3 (p21 (RAC1) activated kinase 3)
- GNPDA1 (glucosamine-6-phosphate deaminase 1)
- PLXNA2 (plexin A2)
- CD320 (CD320 molecule)
- ANKRD13C (ankyrin repeat domain 13C)
- DUSP2 (dual specificity phosphatase 2)
- CFAP97D1 (CFAP97 domain containing 1)
- GATAD2B (GATA zinc finger domain containing 2B)
- RAD21 (RAD21 cohesin complex component)
- TFE3 (transcription factor binding to IGHM enhancer 3)
- RIMS1 (regulating synaptic membrane exocytosis 1)

Predicted targets whose best site is 8mer (97):
- AC002451.1
- ACP1 (acid phosphatase 1)
- ADGRB2 (adhesion G protein-coupled receptor B2)
- AGO1 (argonaute RISC component 1)
- AKAP10 (A-kinase anchoring protein 10)
- ALDOA (aldolase, fructose-bisphosphate A)
- ANKIB1 (ankyrin repeat and IBR domain containing 1)
- ARFGEF1 (ARF guanine nucleotide exchange factor 1)
- ARHGAP32 (Rho GTPase activating protein 32)
- BACH2 (BACH transcriptional regulator 2)
- BEST1 (bestrophin 1)
- BRPF1 (bromodomain and PHD finger containing 1)
- C18orf32 (chromosome 18 open reading frame 32)
- CANX (calnexin)
- CCDC9 (coiled-coil domain containing 9)
- CCNG1 (cyclin G1)
- CLIC1 (CLIC family member 1)
- CLIC4 (CLIC family member 4)
- CLIC5 (CLIC family member 5)
- CRY2 (cryptochrome circadian regulator 2)
- CTDNEP1 (CTD nuclear envelope phosphatase 1)
- CTDSPL (CTD small phosphatase like)
- DENND2C (DENN domain containing 2C)
- DLAT (dihydrolipoamide S-acetyltransferase)
- DUSP4 (dual specificity phosphatase 4)
- EPO (erythropoietin)
- FOXO3 (forkhead box O3)
- FUNDC2 (FUN14 domain containing 2)
- G6PC3 (glucose-6-phosphatase catalytic subunit 3)
- GALNTL6 (polypeptide N-acetylgalactosaminyltransferase like 6)
- GCNT4 (glucosaminyl (N-acetyl) transferase 4)
- GIT1 (GIT ArfGAP 1)
- GPR107 (G protein-coupled receptor 107)
- GRAMD2B (GRAM domain containing 2B)
- GRHL2 (grainyhead like transcription factor 2)
- HECTD3 (HECT domain E3 ubiquitin protein ligase 3)
- HIF3A (hypoxia inducible factor 3 subunit alpha)
- HNRNPU (heterogeneous nuclear ribonucleoprotein U)
- KAT2A (lysine acetyltransferase 2A)
- KIF5B (kinesin family member 5B)
- LMNB2 (lamin B2)
- LNPEP (leucyl and cystinyl aminopeptidase)
- LRATD1 (LRAT domain containing 1)
- LRP10 (LDL receptor related protein 10)
- LRRC14 (leucine rich repeat containing 14)
- MAF1 (MAF1 negative regulator of RNA polymerase III)
- MASP1 (MBL associated serine protease 1)
- MGAT5 (alpha-1,6-mannosylglycoprotein 6-beta-N-acetylglucosaminyltransferase)
- MICU3 (mitochondrial calcium uptake 3)
- MIPOL1 (mirror-image polydactyly 1)
- MRPL3 (mitochondrial ribosomal protein L3)
- MYO9A (myosin IXA)
- NEGR1 (neuronal growth regulator 1)
- NFAT5 (nuclear factor of activated T cells 5)
- NHSL2 (NHS like 2)
- NICN1 (nicolin 1, tubulin polyglutamylase complex subunit)
- NOD2 (nucleotide binding oligomerization domain containing 2)
- NOL4L (nucleolar protein 4 like)
- NPAS3 (neuronal PAS domain protein 3)
- NPEPPS (aminopeptidase puromycin sensitive)
- OCLN (occludin)
- P4HA1 (prolyl 4-hydroxylase subunit alpha 1)
- PDK4 (pyruvate dehydrogenase kinase 4)
- PEG10 (paternally expressed 10)
- PIGS (phosphatidylinositol glycan anchor biosynthesis class S)
- PIP4K2A (phosphatidylinositol-5-phosphate 4-kinase type 2 alpha)
- PKM (pyruvate kinase M1/2)
- PLEKHB2 (pleckstrin homology domain containing B2)
- POMT2 (protein O-mannosyltransferase 2)
- PRKRA (protein activator of interferon induced protein kinase EIF2AK2)
- PTPRB (protein tyrosine phosphatase receptor type B)
- PXMP4 (peroxisomal membrane protein 4)
- RAP1GAP2 (RAP1 GTPase activating protein 2)
- RASSF5 (Ras association domain family member 5)
- RBP5 (retinol binding protein 5)
- RFXAP (regulatory factor X associated protein)
- RIMKLA (ribosomal modification protein rimK like family member A)
- RPL17-C18orf32 (RPL17-C18orf32 readthrough)
- SESN2 (sestrin 2)
- SLC12A6 (solute carrier family 12 member 6)
- SLC13A5 (solute carrier family 13 member 5)
- SLC25A29 (solute carrier family 25 member 29)
- SLC25A34 (solute carrier family 25 member 34)
- SLC25A51 (solute carrier family 25 member 51)
- SLC4A8 (solute carrier family 4 member 8)
- SLC52A2 (solute carrier family 52 member 2)
- SLC7A1 (solute carrier family 7 member 1)
- SNX13 (sorting nexin 13)
- SPOCK2 (SPARC (osteonectin), cwcv and kazal like domains proteoglycan 2)
- ST6GALNAC4 (ST6 N-acetylgalactosaminide alpha-2,6-sialyltransferase 4)
- STN1 (STN1 subunit of CST complex)
- STRN (striatin)
- TBC1D10B (TBC1 domain family member 10B)
- TBR1 (T-box brain transcription factor 1)
- USP46 (ubiquitin specific peptidase 46)
- USP53 (ubiquitin specific peptidase 53)
- ZNF827 (zinc finger protein 827)
